Organism: Macaca mulatta
Source: Gene Ontology annotations
Aspect: molecular function
Evidence codes: IBA biological aspect of ancestor; IEA electronic annotation

Genes annotated directly (3):
- KIF18A (kinesin family member 18A): enables, IBA; IEA
- KIF1B (kinesin family member 1B): enables, IBA; IEA
- KIF1A (kinesin family member 1A): enables, IEA; IBA

Genes annotated directly: enables, IEA (4):
- KIF14 (kinesin family member 14)
- KIF19 (kinesin family member 19)
- KIF20B (kinesin family member 20B)
- KIF21A (kinesin family member 21A)

Genes annotated directly: enables, IBA (8):
- KIFC2 (kinesin family member C2)
- KIF11 (kinesin family member 11)
- KIF5C (kinesin family member 5C)
- KIF5B (kinesin family member 5B)
- KIF16B (kinesin family member 16B)
- KIF5A (kinesin family member 5A)
- KIF18B (kinesin family member 18B)
- KIF1C (kinesin family member 1C)

GO term: plus-end-directed microtubule motor activity
A motor activity that generates movement along a microtubule toward the plus end, driven by ATP hydrolysis.
Identifier: GO:0008574
Synonyms: ATP-dependent microtubule motor activity, plus-end-directed; ATP-dependent plus-end-directed microtubule motor activity; microtubule motor activity, plus-end-directed; plus-end-directed ATP-dependent microtubule motor activity
Parent terms: is a microtubule motor activity
